Organism: Homo sapiens
Source: Human Protein Atlas

Genes (10):
ADCY2, ADCY5, ADCY7, ADCY3, ADCY8, ADCY9, ADCY10, ADCY1, ADCY6, ADCY4

Gene class: cAMP biosynthesis
